Organism: Homo sapiens
Source: Enrichr library Elsevier Pathway Collection
Set type: genes taking part in a curated pathway
Resource: http://www.transgene.ru/disease-pathways/

Genes (17):
ACVRL1, CCN2, CEBPB, COL11A2, COL1A1, COL3A1, FN1, RUNX2, SMAD1, SMAD4, SMAD5, SMAD9, SOD2, SP1, TGFB1, TGFBR2, XDH

Set: Ethanol Induced Hepatotoxicity
